# abnormal lipid droplet morphology

Organism: Schizosaccharomyces pombe
Source: PomBase single-locus phenotype annotations

A physical cellular phenotype observed in the vegetative growth phase of the life cycle in which the size, shape, or structure of lipid droplets is abnormal.

Genes whose perturbation gives this phenotype (4):
- bbl1 (phosphatidate cytidylyltransferase): bbl1-9 (amino_acid_mutation, Not assayed or wild type, microscopy) PMID:25318672
- nem2 (protein phosphatase regulator Nem2): nem2delta (deletion, microscopy) PMID:36695178
- cut6 (acetyl-CoA/biotin carboxylase): cut6-621 (unknown, Not assayed or wild type, microscopy) PMID:29931271
- nem1 (Nem1-Spo7 phosphatase complex catalytic subunit Nem1): nem1delta (deletion, microscopy) PMID:36695178

Identifier: FYPO:0000356
Synonyms: abnormal lipid droplet morphology during vegetative growth; abnormal lipid particle morphology
Parent terms: is a abnormal subcellular component during vegetative growth
Child terms with annotated genes: enlarged lipid droplets surrounded by endoplasmic reticulum (1)
